# ZNF25 (zinc finger protein 25)

Organism: Homo sapiens
Source: ChEA3 tissue library, pancreas
Content: genes co-expressed with the factor in samples of this tissue

Co-expressed genes (300):
PPM1A HIPK3 ZNF510 TMEM170B MSANTD4 TRIM23 GPRASP1 HCFC2 PRKAR1A PLCL2 PJA2 THAP5 CEP120 RGS22 AFTPH GPRASP2 C9orf72 SERINC1 WDR47 STXBP5L ZNF24 SCAMP1 ZNF148 AKT3 CREBL2
RNF6 GDAP1 MIGA1 SCG5 PLEKHF2 TTBK2 HMGCLL1 ATF2 GOLM2 DNAJC6 PNMA2 MAP3K2 CPE RRAGD ZFP28 RAB39B PAM WDR7 ARL15 PPP1CB ARPP19 TMX4 SNX13 RCAN3 UBR3
SLC2A13 ENPP4 CDS2 METTL14 KLHDC10 RAB3GAP1 EIF4B RAB30 SLC4A10 EPB41L3 CAPN7 SLC25A46 ANKRD13C CNOT6L CYLD ZXDA ZNF175 ATL1 STXBP5 APPL1 CIPC POLK NEBL RNF180 ZRANB1
RANBP6 UFL1 IRAK4 CPEB3 VWC2L SOS2 NAP1L2 EPS15 CLGN ZNF658B ZZZ3 PPM1L RNF13 NAP1L3 SCG2 FBXL5 SLC71A1 SYT4 ZHX1 ZBTB6 CALM1 TBCEL DYNC1I1 ATP8A1 TAPT1
UBE2W ANXA7 CLCN3 HELQ SENP6 GNG2 KDM4C DPP8 GPRASP3 ZDHHC2 LIN7C ATP6V1B2 SOCS4 NAPB NR3C2 RSBN1 DDX24 ABHD10 RABEP1 EAF1 EPC2 BRAP TRAPPC8 EXOC8 ECPAS
VPS13C MTMR6 PTEN SYT11 TMOD2 DMXL1 IFIT5 TSNAX DNAJB14 SLC30A9 NOL4 RNF14 FAM169A LMBRD2 FYTTD1 NECAP1 SUCO SPTB DDHD2 VPS37A GNPDA2 GPR158 LZTFL1 PALS2 SPOPL
BLTP3B GRK3 SMAD4 NR3C1 ZMYND11 ZNF654 CSDE1 BRAF SLC25A12 FBXL4 PEG3 VPS54 AKAP11 FBXO30 HERC1 CERKL RAB33B SHOC2 ACAP2 EPM2AIP1 BBS12 AGGF1 SH3GL2 KLHL2 FAM171B
CNTN1 TMED8 MAP3K15 GRIA2 PPP4R3B KDM7A ZBTB41 ZNF502 ANKRD34C AMIGO1 ENPP2 BTBD8 USP34 DYRK3 PRMT9 MGAT4A CPEB4 ZFP3 TIGD6 LONRF2 RUFY3 NUDT12 HSPA13 DNAJC3 TMEM167B
HFM1 ZNF14 BAG5 RC3H2 ZNF304 PAFAH1B1 RAB39A VAMP4 RPRD1A FBXL3 SECISBP2L DENND6A COG3 EXOC2 SLC8A3 PKIA ATP6V1A RANBP2 RNF11 FEM1B TRIQK VWA5A FNDC3A RRM2B TMEM132D
FAM135A HIPK1 TERF2IP DOP1A ARHGEF12 LNPK MID2 DENND4C ZNF181 RAB9B MINDY3 SNAP91 ZDHHC21 XRN1 ZC3H12C FNIP1 MARCHF8 IFT70A TUNAR PNMA8A KIAA0408 TSPYL5 ABCA5 CNTN5 ZHX3
MTMR3 UHMK1 USP38 JAZF1 KATNAL1 NBEA SKIC3 NLGN1 WI2-1896O14.1 NAP1L5 UBQLN1 CDC42SE2 ZNF81 ATRNL1 PCGF5 CTNNA2 FHIP2A LRBA FMN2 DYRK1A FBXO33 ESR1 SLC8A1 EML5 ARL1
MAN1A2 VWDE LIG4 DLG2 ARL14EP EIF4E3 MMRN1 TMED7 BLTP1 ZFAND4 EFL1 MYO3A SSX2IP PAPSS2 PDZD8 GNA13 RAB3GAP2 LIN54 UBL3 RAB21 RORA ZFYVE9 GOPC KAT2B NUDT3
